Set: uterine neoplasm
Species: Homo sapiens
Database: Harmonizome dataset HPO Gene-Disease Associations
Description: A tumor (abnormal growth of tissue) of the uterus. (Human Phenotype Ontology, HP_0010784)
Link: http://compbio.charite.de/hpoweb/showterm?id=HP:0010784
Set type: phenotype
Association: gene-phenotype associations by mapping disease genes to disease phenotypes
Measurement: association by data aggregation

Genes (38):
- AKT1 (AKT serine/threonine kinase 1)
- APC (APC regulator of Wnt signaling pathway)
- AXIN2 (axin 2)
- BAX (BCL2 associated X, apoptosis regulator)
- BMPR1A (bone morphogenetic protein receptor type 1A)
- BUB1B (BUB1 mitotic checkpoint serine/threonine kinase B)
- CDH1 (cadherin 1)
- CTNNB1 (catenin beta 1)
- DCC (DCC netrin 1 receptor)
- EP300 (EP300 lysine acetyltransferase)
- EPCAM (epithelial cell adhesion molecule)
- FGFR3 (fibroblast growth factor receptor 3)
- FH (fumarate hydratase)
- FLCN (folliculin)
- HMGA2 (high mobility group AT-hook 2)
- KLLN (killin, p53 regulated DNA replication inhibitor)
- KRAS (KRas proto-oncogene, GTPase)
- LRRFIP2 (LRR binding FLII interacting protein 2)
- MCC (MCC regulator of Wnt signaling pathway)
- MLH1 (mutL homolog 1)
- MLH3 (mutL homolog 3)
- MSH2 (mutS homolog 2)
- MSH6 (mutS homolog 6)
- NRAS (NRAS proto-oncogene, GTPase)
- PDGFRL (platelet derived growth factor receptor like)
- PIK3CA (phosphatidylinositol-4,5-bisphosphate 3-kinase catalytic subunit alpha)
- PMS1 (PMS1 homolog 1, mismatch repair system component)
- PMS2 (PMS1 homolog 2, mismatch repair system component)
- PTEN (phosphatase and tensin homolog)
- PTPN12 (protein tyrosine phosphatase non-receptor type 12)
- PTPRJ (protein tyrosine phosphatase receptor type J)
- RAD54B (RAD54 homolog B)
- SDHB (succinate dehydrogenase complex iron sulfur subunit B)
- SDHC (succinate dehydrogenase complex subunit C)
- SDHD (succinate dehydrogenase complex subunit D)
- STK11 (serine/threonine kinase 11)
- TGFBR2 (transforming growth factor beta receptor 2)
- TP53 (tumor protein p53)
